MICOS complex
Homo sapiens, Harmonizome dataset GO Cellular Component Annotations 2023

Link: http://amigo.geneontology.org/amigo/term/GO:0061617
Set type: cellular component
Association: gene-cellular component associations from curated gene annotations
Measurement: association by literature curation

Genes (8):
- APOO (apolipoprotein O)
- APOOL (apolipoprotein O like)
- CHCHD10 (coiled-coil-helix-coiled-coil-helix domain containing 10)
- CHCHD3 (coiled-coil-helix-coiled-coil-helix domain containing 3)
- CHCHD6 (coiled-coil-helix-coiled-coil-helix domain containing 6)
- IMMT (inner membrane mitochondrial protein)
- MICOS10 (mitochondrial contact site and cristae organizing system subunit 10)
- MICOS13 (mitochondrial contact site and cristae organizing system subunit 13)
